# Abnormal speech discrimination

Organism: Homo sapiens
Source: Human Phenotype Ontology gene annotations

A type of hearing impairment prominently characterized by a difficulty in understanding speech, rather than an inability to hear speech. Poor speech discrimination is a very common symptom of high frequency hearing loss.

Genes with this phenotype in their diseases (5):
- AIFM1 (apoptosis inducing factor mitochondria associated 1): X-linked hereditary sensory and autonomic neuropathy with hearing loss (OMIM:300614)
- ATP11A (ATPase phospholipid transporting 11A): auditory neuropathy, autosomal dominant 2 (OMIM:620384)
- DIAPH3 (diaphanous related formin 3): autosomal dominant auditory neuropathy 1 (OMIM:609129)
- KPTN (kaptin, actin binding protein): Macrocephaly-developmental delay syndrome (ORPHA:397612, frequent)
- TMEM43 (transmembrane protein 43): auditory neuropathy, autosomal dominant 3 (OMIM:619832)

Identifier: HP:0001963
Synonyms: Poor speech discrimination
Parent terms: is a Hearing abnormality
